neuronal ceroid lipofuscinosis 2
Homo sapiens, Alliance of Genome Resources disease annotations

A neuronal ceroid lipofuscinosis that is characterized by 'curvilinear' profile lipopigment pattern and has material basis in homozygous or compound heterozygous mutation in the TPP1 gene on chromosome 11p15.

Identifier: DOID:0110726
Synonyms: CLN2; Jansky-Bielschowsky disease; neuronal ceroid lipofuscinosis 2 variable age at onset; neuronal ceroid lipofuscinosis type 2
Parent terms: is a autosomal recessive disease; is a neuronal ceroid lipofuscinosis
Evidence codes: IAGP association of genotype and phenotype; IEA electronic annotation

Associated genes (1):
- TPP1 (tripeptidyl peptidase 1): implicated via orthology, IEA based on Tpp1 (Mmu), tpp1 (Dre) | implicated, IAGP
